GO term: negative regulation of apoptotic DNA fragmentation
Species: Mus musculus
Database: Gene Ontology annotations
Description: Any process that stops, prevents or reduces the frequency, rate or extent of apoptotic DNA fragmentation.
Identifier: GO:1902511
Synonyms: down regulation of apoptotic DNA fragmentation; down regulation of DNA catabolic process during apoptosis; down regulation of DNA catabolism during apoptosis; down regulation of DNA fragmentation involved in apoptotic nuclear change; down regulation of endonucleolytic DNA catabolic process involved in apoptosis; down-regulation of apoptotic DNA fragmentation
Parent terms: is a regulation of apoptotic DNA fragmentation; is a negative regulation of DNA catabolic process
Regulates: negatively regulates apoptotic DNA fragmentation
Aspect: biological process
Evidence codes: IBA biological aspect of ancestor; IEA electronic annotation; IMP mutant phenotype; ISO sequence orthology

Genes annotated directly (3):
- Dffa (DNA fragmentation factor, alpha subunit): acts upstream of or within, IMP PMID:10601318; IMP PMID:14663139; ISO PMID:15572351 | involved in, IBA; IEA; ISO
- Nmnat1 (nicotinamide nucleotide adenylyltransferase 1): involved in, ISO
- Dffb (DNA fragmentation factor, beta subunit): involved in, IEA; ISO
